Relations of Homo sapiens ABCA17P in curated interaction databases, through Pathway Commons

ABCA17P interacts with DDX39A (BioGRID) [PMID 32393512].